# PMC3712200-584604.f1.pdf-44-SPDEF SPDEF

Organism: Homo sapiens
Source: Enrichr library Rummagene transcription factors
Set type: gene sets mined from supplementary tables of open-access papers
Resource: https://rummagene.com/

Genes (75):
AFAP1L2, AHSA1, AMDHD2, AP2M1, APEX2, ARHGAP1, ASRGL1, B3GALT4, BABAM2, BANK1, BCAS1, BCL2L11, CALCOCO1, CDH1, CDKN2A, CIPC, CLDN3, DACT2, DIS3L, DSP, ECHDC2, EME1, EVC, GABRA5, GATB,
GCLC, GSR, HMGB3, HSPA2, IL22RA1, KCNMB4, KIF26A, KRT19, KRT222, LRRC23, LRRC3, MAOA, MAP2, MBD4, MEGF9, MEX3B, MREG, MSH6, MSRB1, MUS81, NDUFAF3, NOVA1, PCDHA4, PCYOX1L, PGD,
PRICKLE2, PTPN6, RAB15, RAD51D, RIMKLA, RRP36, RSPH14, S1PR5, SALL2, SH3GLB2, SLC38A10, SLCO3A1, SOX4, STOX2, TCF19, TMBIM4, TMC5, TRMT2A, TTC39C, UROS, VAV3, VPS33A, WNT6, ZC4H2, ZNF575

Study: PMC3712200
